# membrane protein proteolysis (GO:0033619)

Organism: Caenorhabditis elegans
Source: WormEnrichr library Coexpression Predicted GO Biological Process 2018
Set type: genes predicted for the term from their co-expression with genes already linked to it

Genes (189):
acl-9 act-2 adm-4 age-1 air-1 aka-1 algn-12 aos-1 ape-1 aph-1 app-1 ari-1.4 B0041.5 bath-41 bath-42 C04B4.2 C17G10.1 C47E12.2 C55B6.1 capg-2 ccnk-1 cdc-25.1 cdc-7 cdk-1 cfp-1
chn-1 cpb-3 cpna-3 crml-1 ctf-4 cup-15 cup-5 cyb-2.1 cyb-2.2 cyy-1 czw-1 daf-18 dhhc-3 drp-1 dvc-1 edc-3 efl-1 ehbp-1 eif-2A ensa-1 ergo-1 eri-1 erl-1 F13H10.3 F44B9.8
F52B5.2 fem-3 fsn-1 gld-3 glp-1 gna-2 gon-14 gon-4 gpaa-1 gpd-1 gpd-4 him-17 hira-1 hmp-2 hop-1 hrdl-1 hsr-9 hst-6 hxk-1 ifet-1 ima-1 ima-2 imb-2 inx-14 ire-1
isw-1 lag-1 let-92 lex-1 lmn-1 mans-1 mans-4 marc-3 mcm-4 mcm-7 mdt-8 mec-15 meg-1 meg-2 meg-3 meg-4 mei-1 mel-26 mes-1 mes-4 mett-10 mex-1 mex-5 mex-6 mig-32
mig-5 mogs-1 mom-2 mre-11 mrg-1 mys-1 nasp-2 npp-19 npp-22 oma-1 oma-2 ooc-3 orc-1 ostb-1 pak-2 pal-1 pash-1 patr-1 pbs-7 pcn-1 pgap-1 pgm-3 pgs-1 pie-1 pigv-1
pink-1 pkc-3 plk-1 pos-1 prp-19 psf-1 ptp-2 ptr-2 puf-5 puf-6 pup-2 pzf-1 rad-51 ran-1 rars-2 rbbp-5 rbg-3 rcor-1 rde-3 rnr-1 rpn-6.1 rpn-9 rpt-1 rpt-2 samp-1
sel-10 slc-17.2 spn-4 spr-2 sqv-5 sqv-7 srdf-3 srgp-1 sun-1 sur-2 sur-6 szy-4 T16G12.6 tbg-1 tbp-1 tdpt-1 tftc-3 tsp-12 tut-2 uba-1 ubc-7 ubc-9 ubq-1 ufd-3 usip-1
usp-46 usp28 vps-26 vps-39 wdr-20 wdr-5.1 wee-1.3 zif-1 zipt-1 zipt-11 zipt-2.4 ZK524.4 ztf-8 zyg-11
